# transsulfuration

Organism: Candidozyma auris
Source: Gene Ontology annotations
Aspect: biological process
Evidence codes: IEA electronic annotation

The interconversion of homocysteine and cysteine via cystathionine. In contrast with enteric bacteria and mammals, Saccharomyces cerevisiae has two transsulfuration pathways employing two separate sets of enzymes.

Genes annotated directly (2):
- B9J08_003514: acts upstream of or within, IEA
- B9J08_005518: acts upstream of or within, IEA

Identifier: GO:0019346
Synonyms: transsulphuration
Parent terms: is a homocysteine metabolic process; is a proteinogenic amino acid metabolic process
